Organism: Homo sapiens
Source: singleCellBase
Tissue: Placentas

Markers, PMID 28830992 (4):
COL1A1 COL3A1 RNY1 VIM

Cell type: Mesenchymal cells, Placentas
Subtypes: Fibroblastic and mesenchymal cells
Papers: Integrative single-cell and cell-free plasma RNA transcriptomics elucidates placental cellular dynamics
